# NEFAZODONE HYDROCHLORIDE

Organism: Homo sapiens
Source: DSigDB
Evidence: approved drug, ChEMBL activity

Targets (1):
- NFE2L2 (NFE2 like bZIP transcription factor 2): Potency 16360.1 nM
